GO term: activation of innate immune response
Species: Caenorhabditis elegans
Database: Gene Ontology annotations
Description: Any process that initiates an innate immune response. Innate immune responses are defense responses mediated by germline encoded components that directly recognize components of potential pathogens. Examples of this process include activation of the hypersensitive response of Arabidopsis thaliana and activation of any NOD or TLR signaling pathway in vertebrate species.
Identifier: GO:0002218
Parent terms: is a activation of immune response; is a positive regulation of innate immune response
Child terms with annotated genes: innate immune response-activating signaling pathway (1)
Aspect: biological process
Evidence codes: ISS sequence or structural similarity

Genes annotated directly (1):
- tomm-70 (Mitochondrial import receptor subunit tomm-70): involved in, ISS

Further genes annotated to more specific terms (1):
- Y17G9B.5 (Evolutionarily conserved signaling intermediate in Toll pathway, mitochondrial)
